Kinase: MERTK (MER proto-oncogene, tyrosine kinase)
Organism: Homo sapiens
Source: KEA3, HIPPIE library
Content: binding partners from HIPPIE

Interacting proteins (14):
- NEDD4L (NEDD4 like E3 ubiquitin protein ligase)
- MERTK (MER proto-oncogene, tyrosine kinase)
- VAV1 (vav guanine nucleotide exchange factor 1)
- IKBKG (inhibitor of nuclear factor kappa B kinase regulatory subunit gamma)
- TNIP2 (TNFAIP3 interacting protein 2)
- PKM (pyruvate kinase M1/2)
- HSP90AB1 (heat shock protein 90 alpha family class B member 1)
- GAS6 (growth arrest specific 6)
- GRB2 (growth factor receptor bound protein 2)
- BMPR2 (bone morphogenetic protein receptor type 2)
- LMO4 (LIM domain only 4)
- SKI (SKI proto-oncogene)
- TNK2 (tyrosine kinase non receptor 2)
- HSP90AA1 (heat shock protein 90 alpha family class A member 1)
